MAOA
Homo sapiens, Harmonizome dataset Pathway Commons Protein-Protein Interactions

monoamine oxidase A. This gene is one of two neighboring gene family members that encode mitochondrial enzymes which catalyze the oxidative deamination of amines, such as dopamine, norepinephrine, and serotonin. Mutation of this gene results in Brunner syndrome. This gene has also been associated with a variety of other psychiatric disorders, including antisocial behavior. Alternatively spliced transcript variants encoding multiple isoforms have been observed. [provided by RefSeq, Jul 2012] (NCBI Entrez Gene Database, 4128)

Link: http://www.ncbi.nlm.nih.gov/gene/4128
Set type: interacting protein
Association: protein-protein associations from low-throughput or high-throughput protein-protein interaction data
Measurement: association by data aggregation

Genes (37):
A2M, ACTB, ALPP, APOD, ARL8B, ASAH1, ATP5F1A, ATP5F1B, ATP6V0D1, ATP6V1A, ATP6V1B2, AZU1, CAPN6, CKMT1A, CTSG, CYP11A1, CYP19A1, DDOST, DLST, GAPDH, GBA1, GLB1, GUSB, HNF4A, HSPA5,
HSPD1, MAPK14, MPO, NDRG1, PRTN3, SCARB2, SLC25A5, SLC25A6, STS, TPP1, UBC, VDAC1
